# Lung - Plasma cells (cell type enriched in tissue)

Organism: Homo sapiens
Source: Human Protein Atlas

Genes (183):
AMPD1, CD27, CD79A, DERL3, ENSG00000278263, FCRL5, IGHA1, IGHA2, IGHD, IGHD2-15, IGHD3-10, IGHD3-22, IGHD3-3, IGHD3-9, IGHG1, IGHG2, IGHG3, IGHG4, IGHJ1, IGHJ2, IGHJ3, IGHJ4, IGHJ5, IGHJ6, IGHM,
IGHV1-18, IGHV1-2, IGHV1-24, IGHV1-3, IGHV1-45, IGHV1-46, IGHV1-58, IGHV1-69, IGHV1-69D, IGHV1OR15-1, IGHV1OR15-9, IGHV1OR21-1, IGHV2-26, IGHV2-5, IGHV2-70, IGHV2-70D, IGHV3-11, IGHV3-13, IGHV3-15, IGHV3-16, IGHV3-20, IGHV3-21, IGHV3-23, IGHV3-30, IGHV3-33,
IGHV3-35, IGHV3-38, IGHV3-43, IGHV3-48, IGHV3-49, IGHV3-53, IGHV3-64, IGHV3-64D, IGHV3-66, IGHV3-7, IGHV3-72, IGHV3-73, IGHV3-74, IGHV3OR15-7, IGHV3OR16-10, IGHV3OR16-12, IGHV3OR16-13, IGHV3OR16-17, IGHV3OR16-8, IGHV3OR16-9, IGHV4-28, IGHV4-30-2, IGHV4-34, IGHV4-39, IGHV4-4,
IGHV4-59, IGHV4-61, IGHV5-51, IGHV6-1, IGHV7-81, IGHV8-51-1, IGKC, IGKJ1, IGKJ2, IGKJ3, IGKJ4, IGKJ5, IGKV1-12, IGKV1-16, IGKV1-17, IGKV1-27, IGKV1-33, IGKV1-37, IGKV1-39, IGKV1-5, IGKV1-6, IGKV1-8, IGKV1-9, IGKV1D-12, IGKV1D-13,
IGKV1D-16, IGKV1D-33, IGKV1D-37, IGKV1D-39, IGKV1D-42, IGKV1D-43, IGKV1D-8, IGKV1OR2-108, IGKV2-24, IGKV2-28, IGKV2-30, IGKV2-40, IGKV2D-24, IGKV2D-28, IGKV2D-29, IGKV2D-30, IGKV2D-40, IGKV3-11, IGKV3-15, IGKV3-20, IGKV3-7, IGKV3D-11, IGKV3D-15, IGKV3D-20, IGKV3D-7,
IGKV3OR2-268, IGKV4-1, IGKV5-2, IGKV6-21, IGKV6D-21, IGLC1, IGLC2, IGLC3, IGLC7, IGLJ1, IGLJ2, IGLJ3, IGLJ6, IGLV1-36, IGLV1-40, IGLV1-44, IGLV1-47, IGLV1-50, IGLV1-51, IGLV10-54, IGLV11-55, IGLV2-11, IGLV2-14, IGLV2-18, IGLV2-23,
IGLV2-33, IGLV2-8, IGLV3-1, IGLV3-10, IGLV3-12, IGLV3-16, IGLV3-19, IGLV3-21, IGLV3-22, IGLV3-25, IGLV3-27, IGLV3-32, IGLV3-9, IGLV4-3, IGLV4-60, IGLV4-69, IGLV5-37, IGLV5-45, IGLV5-48, IGLV6-57, IGLV7-43, IGLV7-46, IGLV8-61, IGLV9-49, JCHAIN,
JSRP1, MIXL1, MZB1, PIM2, PNOC, POU2AF1, TNFRSF17, VPREB1
